Transcription factor: TTF1 (transcription termination factor 1)
Species: Homo sapiens
Database: TransmiR v3, literature

Activated microRNAs (2):
- hsa-mir-32: PMID 23625920
- hsa-mir-33a: PMID 23625920
